GOBP_CYTOPLASM_ORGANIZATION
Mus musculus, MSigDB 2026.2.Mm, GO biological process

cytoplasm organization

Exact source: GO:0007028

Members (18):
- Tfcp2l1 (transcription factor CP2-like 1)
- Rrn3 (RRN3 RNA polymerase I transcription factor homolog (yeast))
- Tdrd1 (tudor domain containing 1)
- Kif5b (kinesin family member 5B)
- Capza3 (capping actin protein of muscle Z-line subunit alpha 3)
- Tdrd6 (tudor domain containing 6)
- Tdrd7 (tudor domain containing 7)
- Sos1 (SOS Ras/Rac guanine nucleotide exchange factor 1)
- Naglu (alpha-N-acetylglucosaminidase (Sanfilippo disease IIIB))
- Etv6 (ets variant 6)
- Tdrd5 (tudor domain containing 5)
- Tdrkh (tudor and KH domain containing protein)
- Pld6 (phospholipase D family member 6)
- Ccdc183 (coiled-coil domain containing 183)
- Zmiz1 (zinc finger, MIZ-type containing 1)
- Fosl1 (fos-like antigen 1)
- Synj2bp (synaptojanin 2 binding protein)
- Padi6 (peptidyl arginine deiminase, type VI)
